Disease: nail-patella syndrome
Species: Homo sapiens
Database: Alliance of Genome Resources disease annotations
Description: A syndrome characterized by nail dysplasia and absent or hypoplastic patellae that has material basis in heterozygous mutation in the LMX1B gene on chromosome 9q33.3.
Identifier: DOID:9467
Synonyms: Fong disease; hereditary onychoostedysplasia; Hereditary Onycho-Osteodysplasia; Hereditary Osteo-Onychodysplasia; iliac horn syndrome; NPS
Parent terms: is a autosomal dominant disease; is a syndrome; is a arthropathy; is a nail disease; is a Multiple Abnormalities
Evidence codes: IAGP association of genotype and phenotype; IEA electronic annotation

Associated genes (2):
- LDB1 (LIM domain binding 1): implicated via orthology, IEA based on Ldb1 (Mmu)
- LMX1B (LIM homeobox transcription factor 1 beta): implicated via orthology, IEA based on Lmx1b (Mmu) | implicated, IAGP PMID:15498463; IAGP PMID:9590287; IAGP
